Organism: Homo sapiens
Source: ChEA3 tissue library, urinary
Content: genes co-expressed with the factor in samples of this tissue

Co-expressed genes (300):
BDP1P, TRBV8-2, CTD-2587H24.4, RP11-715J22.1, SIRPD, CTD-2350C19.5, RP11-578F21.6, HYAL6P, AC002985.3, TRAV8-2, C9orf50, RP3-369A17.6, PSME1, INMT-MINDY4, CTD-2027I19.2, ASIP, TMEM59, PMF1-BGLAP, DNAI1, RP11-169K16.8, USP9YP27, EIF1, USP9YP11, GXYLT1P1, IGHVII-65-1,
RP1-91N13.1, RP11-390C19.1, RAB9AP2, RAB9AP5, AC007322.5, RP11-552E4.4, RP11-100N3.2, RPS29P28, IGHVII-62-1, IGHVIII-5-1, RP11-932O9.3, CDY8P, USP9YP12, RP11-395E19.5, RP11-1437A8.7, RP11-23E10.7, GU182353.5, ELOCP12, ELOCP6, RP11-1437A8.2, RP11-366N18.5, MTND1P12, RP11-450H5.3, RP11-790L1.3, ELOCP10,
ELOCP34, CH17-223I5.10, AC005042.1, AC006499.9, AC008622.1, AC008641.1, AC010518.3, AC011380.1, AC012363.1, AC015818.6, AC016734.1, AC018902.1, AC022210.1, AC026449.1, AC055866.1, AC069499.1, AC073130.2, AC087499.8, AC096649.1, AC104581.1, AC105009.1, AC126407.1, AL135842.1, AL138751.1, AL158839.1,
AL162426.1, AL356135.1, AP001888.1, CH17-184J24.2, CH17-184J24.3, CH17-184J24.4, CH17-220P3.1, CH17-220P3.2, CH17-220P3.3, CR759815.1, CR847794.1, CT476828.1, CT476828.10, CT476828.12, CT476828.13, CT476828.14, CT476828.16, CT476828.17, CT476828.18, CT476828.19, CT476828.2, CT476828.23, CT476828.24, CT476828.25, CT476828.3,
CT476828.4, CT476828.6, CT476828.9, CTD-3216D2.4, DASS-397D15.4, GU182339.6, GU182354.3, GU182358.3, IGHD1-1, IGHD1-14, IGHD1-20, IGHD1-26, IGHD1-7, IGHD1OR15-1A, IGHD1OR15-1B, IGHD2-21, IGHD2-8, IGHD4-11, IGHD4-17, IGHD4-23, IGHD4-4, IGHD4OR15-4A, IGHD4OR15-4B, IGHD5-12, IGHD5-18,
IGHD5-24, IGHD5-5, IGHD5OR15-5A, IGHD5OR15-5B, IGHD6-13, IGHD6-19, IGHD6-25, IGHD6-6, IGHD7-27, IGHV1OR16-2, IGHVIII-22-2, NMTRS-TGA3-1, OFD1P13Y, RP1-66C13.2, RP11-144A16.5, RP11-145M9.2, RP11-157B13.10, RP11-23E10.5, RP11-324E6.8, RP11-32B5.4, RP11-432M8.4, RP11-467N20.8, RP11-483E23.12, RP11-536P16.11, RP11-733D4.2,
RP6-166C19.17, RP6-166C19.18, RP6-166C19.20, RP6-166C19.23, SPDYE13, TRBD1, TRDD1, TRDD2, TRDD3, TSPY16P, USP9YP24, WI2-1043J20.1, XXBAC-BCX105G6.11, ARPC4-TTLL3, GU182339.12, GU182347.12, AF196972.10, GU182354.5, LINC03052, RP11-586K12.7, RP11-726G23.6, RP11-552J9.14, RP13-77O11.12, RP11-147B8.3, RP11-17E15.1,
HPRT1P3, CTD-2533K21.2, RP1-197O17.3, REXO1L10P, TRDJ1, RP13-34L8.8, RP11-716D19.1, RP11-564H18.1, ELOCP35, AC010086.5, DEFA7P, DUXAP11, MTND4LP25, RP11-107P7.2, RP11-529A4.15, AC010154.2, CD81, CHURC1-FNTB, RP11-248E9.4, MTND1P1, CTD-2054H24.1, MTCYBP6, TEX28P1, TEX28P2, USP9YP18,
IGHVIII-5-2, RP11-373F14.1, RP11-507A3.1, IGHVIII-25-1, IGKV3D-34, AC008834.2, CDY12P, CDY13P, AC017019.1, RP11-485B17.3, IGKV3-25, RP11-153F5.2, RP11-441G8.1, RP11-552J9.13, PNPLA4P1, HSFY7P, HSFY8P, IGKV2D-19, RP11-241N4.2, AC006328.9, RP1-85D24.4, KB-1410C5.4, CTD-2230M5.1, RP11-56L13.6, RP11-630H24.3,
CH17-223I5.7, RP11-27G13.5, RP11-281H11.2, ELOCP11, ELOCP16, RPS28P1, CTD-2331H12.9, ARL2BPP10, USP9YP30, USP9YP23, RP11-536P16.8, USP9YP16, MTND4LP19, RP5-1114G22.1, LCE3B, RP11-1012A1.4, REXO1L9P, RAB9AP4, RP11-856M7.7, RP11-313I2.8, OR10AK1P, WASHC3, RP11-474O21.2, IGHD3-9, RP11-726G23.8,
MTND3P3, CTC-550B14.10, RP11-380I20.2, AC004866.1, RP11-321E2.11, BTG4P1, USP9YP33, AP000351.1, RP11-677O4.5, IGHD2-15, S100A6, RP11-19P22.3, RP11-683L23.6, MED13P1, AC092628.3, PHKG1P4, AC133104.2, RP5-874C20.8, RP11-586K12.5, RP11-175M2.1, ELOCP13, OR5BM1P, RP11-1365D11.1, AC006335.10, RP11-576N17.6,
RP11-326A19.2, RP5-1014O16.1, RBMY2UP, RP11-356K22.1, RP11-424E7.5, GU182343.1, RP1-73A14.2, KRTAP9-11P, USP9YP36, AC063956.1, AC063956.2, CH17-184J24.5, FCN2, RP11-289I10.3, RP11-421B23.2, RP11-19P22.2, RP4-734P14.4, RP11-105L10.1, RP11-529A4.10, RP11-196I18.2, TSPY18P, TSPY19P, RP3-380C13.2, NDUFS5P6, HLA-N

Transcription factor: RHOXF1 (Rhox homeobox family member 1)
